Mumps virus strain SBL: curated Gene Ontology annotations
Source: UniProt-GOA
Evidence codes: IDA direct assay; ISS sequence or structural similarity

host cell plasma membrane (cellular component, GO:0020002)
- SH (Small hydrophobic protein): located in, ISS

virion membrane (cellular component, GO:0055036)
- SH: located in, ISS

symbiont-mediated suppression of host JAK-STAT cascade via inhibition of STAT2 activity (biological process, GO:0039564)
- P/V/I (Non-structural protein V): involved in, IDA PMID:16051811

molecular adaptor activity (molecular function, GO:0060090)
- P/V/I: enables, IDA (has input UniProtKB:P40763; has input UniProtKB:Q16531) PMID:12743296
